Organism: Homo sapiens
Source: Harmonizome dataset HPO Gene-Disease Associations
Set type: phenotype
Association: gene-phenotype associations by mapping disease genes to disease phenotypes
Measurement: association by data aggregation

Genes (123):
- ABCA4 (ATP binding cassette subfamily A member 4)
- ABCC6 (ATP binding cassette subfamily C member 6)
- ACVRL1 (activin A receptor like type 1)
- AIPL1 (AIP like 1 HSP90 co-chaperone)
- AKT1 (AKT serine/threonine kinase 1)
- ARL2BP (ARF like GTPase 2 binding protein)
- ARL6 (ARF like GTPase 6)
- ATM (ATM serine/threonine kinase)
- BAZ1B (bromodomain adjacent to zinc finger domain 1B)
- BEST1 (bestrophin 1)
- CA4 (carbonic anhydrase 4)
- CAPN5 (calpain 5)
- CDHR1 (cadherin related family member 1)
- CERKL (CERK like autophagy regulator)
- CFAP418 (cilia and flagella associated protein 418)
- CLCNKB (chloride voltage-gated channel Kb)
- CLIP2 (CAP-Gly domain containing linker protein 2)
- CLRN1 (clarin 1)
- CNGA1 (cyclic nucleotide gated channel subunit alpha 1)
- CNGB1 (cyclic nucleotide gated channel subunit beta 1)
- COL4A1 (collagen type IV alpha 1 chain)
- CRB1 (crumbs cell polarity complex component 1)
- CRX (cone-rod homeobox)
- CTC1 (CST telomere replication complex component 1)
- CTSA (cathepsin A)
- DHDDS (dehydrodolichyl diphosphate synthase subunit)
- DNM2 (dynamin 2)
- DUX4 (double homeobox 4)
- ELN (elastin)
- ENG (endoglin)
- ETHE1 (ETHE1 persulfide dioxygenase)
- EYS (EGF-like photoreceptor maintenance factor)
- FAM161A (FAM161 centrosomal protein A)
- FOXC1 (forkhead box C1)
- FRG1 (FSHD region gene 1)
- FSCN2 (fascin actin-bundling protein 2, retinal)
- FUCA1 (alpha-L-fucosidase 1)
- FZD4 (frizzled class receptor 4)
- GCDH (glutaryl-CoA dehydrogenase)
- GDF2 (growth differentiation factor 2)
- GLA (galactosidase alpha)
- GNAQ (G protein subunit alpha q)
- GTF2I (general transcription factor IIi)
- GTF2IRD1 (GTF2I repeat domain containing 1)
- GUCA1B (guanylate cyclase activator 1B)
- IDH3B (isocitrate dehydrogenase (NAD(+)) 3 non-catalytic subunit beta)
- IKBKG (inhibitor of nuclear factor kappa B kinase regulatory subunit gamma)
- IMPDH1 (inosine monophosphate dehydrogenase 1)
- IMPG2 (interphotoreceptor matrix proteoglycan 2)
- KIZ (kizuna centrosomal protein)
- KLHL7 (kelch like family member 7)
- KLLN (killin, p53 regulated DNA replication inhibitor)
- KRIT1 (KRIT1 ankyrin repeat containing)
- KRT71 (keratin 71)
- KRT74 (keratin 74)
- LIMK1 (LIM domain kinase 1)
- LIPH (lipase H)
- LPAR6 (lysophosphatidic acid receptor 6)
- LRAT (lecithin retinol acyltransferase)
- LRP5 (LDL receptor related protein 5)
- MAK (male germ cell associated kinase)
- MANBA (mannosidase beta)
- MASP1 (MBL associated serine protease 1)
- MERTK (MER proto-oncogene, tyrosine kinase)
- MYD88 (MYD88 innate immune signal transduction adaptor)
- MYOC (myocilin)
- NDP (norrin cystine knot growth factor NDP)
- NEK2 (NIMA related kinase 2)
- NF2 (NF2, moesin-ezrin-radixin like (MERLIN) tumor suppressor)
- NMNAT1 (nicotinamide nucleotide adenylyltransferase 1)
- NOTCH3 (notch receptor 3)
- NR2E3 (nuclear receptor subfamily 2 group E member 3)
- NRL (neural retina leucine zipper)
- OFD1 (OFD1 centriole and centriolar satellite protein)
- PCARE (photoreceptor cilium actin regulator)
- PCNA (proliferating cell nuclear antigen)
- PDE6A (phosphodiesterase 6A)
- PDE6B (phosphodiesterase 6B)
- PDE6G (phosphodiesterase 6G)
- PIK3CA (phosphatidylinositol-4,5-bisphosphate 3-kinase catalytic subunit alpha)
- PRCD (photoreceptor disc component)
- PROM1 (prominin 1)
- PRPF3 (pre-mRNA processing factor 3)
- PRPF31 (pre-mRNA processing factor 31)
- PRPF4 (pre-mRNA splicing tri-snRNP complex factor PRPF4)
- PRPF6 (pre-mRNA processing factor 6)
- PRPF8 (pre-mRNA processing factor 8)
- PRPH2 (peripherin 2)
- PTEN (phosphatase and tensin homolog)
- RBP3 (retinol binding protein 3)
- RDH12 (retinol dehydrogenase 12)
- RFC2 (replication factor C subunit 2)
- RGR (retinal G protein coupled receptor)
- RHO (rhodopsin)
- RLBP1 (retinaldehyde binding protein 1)
- ROM1 (retinal outer segment membrane protein 1)
- RP1 (RP1 axonemal microtubule associated)
- RP2 (RP2 activator of ARL3 GTPase)
- RP9 (RP9 pre-mRNA splicing factor)
- RPE65 (retinoid isomerohydrolase RPE65)
- RPGR (retinitis pigmentosa GTPase regulator)
- RPGRIP1 (RPGR interacting protein 1)
- SAG (S-antigen visual arrestin)
- SDHB (succinate dehydrogenase complex iron sulfur subunit B)
- SDHC (succinate dehydrogenase complex subunit C)
- SDHD (succinate dehydrogenase complex subunit D)
- SEMA4A (semaphorin 4A)
- SETX (senataxin)
- SLC7A14 (solute carrier family 7 member 14)
- SMAD4 (SMAD family member 4)
- SMCHD1 (structural maintenance of chromosomes flexible hinge domain containing 1)
- SNRNP200 (small nuclear ribonucleoprotein U5 subunit 200)
- SPATA7 (spermatogenesis associated 7)
- TBL2 (transducin beta like 2)
- TINF2 (TERF1 interacting nuclear factor 2)
- TOPORS (TOP1 binding arginine/serine rich protein, E3 ubiquitin ligase)
- TREX1 (three prime repair exonuclease 1)
- TTC8 (tetratricopeptide repeat domain 8)
- TUB (TUB bipartite transcription factor)
- TULP1 (TUB like protein 1)
- USH2A (usherin)
- VHL (von Hippel-Lindau tumor suppressor)
- ZNF513 (zinc finger protein 513)

Set: abnormality of the vasculature of the eye
Link: http://compbio.charite.de/hpoweb/showterm?id=HP:0008047
